SELICICLIB
Homo sapiens, DGIdb

Targets (12):
- CCNA2 (cyclin A2): DTC
- CCNB1 (cyclin B1): DTC
- CCND1 (cyclin D1): DTC
- CDK1 (cyclin dependent kinase 1): inhibitor; ChEMBL, TTD
- CDK2 (cyclin dependent kinase 2): inhibitor; ChEMBL, DTC, GuideToPharmacology, MyCancerGenome, TTD, TdgClinicalTrial
- CDK5 (cyclin dependent kinase 5): inhibitor; ChEMBL
- CDK7 (cyclin dependent kinase 7): inhibitor; ChEMBL, MyCancerGenome, TTD, TdgClinicalTrial
- CDK9 (cyclin dependent kinase 9): inhibitor; ChEMBL, GuideToPharmacology, MyCancerGenome, TdgClinicalTrial
- RB1 (RB transcriptional corepressor 1): DTC
- SMN1 (survival of motor neuron 1, telomeric): DTC
- SMN2 (survival of motor neuron 2, centromeric): DTC
- TP53 (tumor protein p53): DTC, JAX-CKB
